phosphatidylglycerophosphatase activity
Schizosaccharomyces pombe, Gene Ontology annotations

Catalysis of the reaction: phosphatidylglycerophosphate + H2O = phosphatidylglycerol + phosphate.

Identifier: GO:0008962
Parent terms: is a phosphatase activity
Aspect: molecular function
Evidence codes: IBA biological aspect of ancestor; IEA electronic annotation

Genes annotated directly (1):
- gep4 (cardiolipin synthase PGP phosphatase domain-containing Gep4): enables, IEA; IBA
